# AP-5 adaptor complex

Organism: Xenopus laevis
Source: Gene Ontology annotations
Aspect: cellular component
Evidence codes: IEA electronic annotation

An AP-type membrane coat adaptor complex that in humans consists of beta5, zeta, mu5 and sigma5 subunits and is found associated with membranes in the endosomes; it is not clear whether AP-5 forms clathrin coats in vivo.

Genes annotated directly (1):
- ap5z1.S (adaptor related protein complex 5 subunit zeta 1 S homeolog): part of, IEA

Identifier: GO:0044599
Synonyms: adaptor protein-5 adaptor complex
Parent terms: is a AP-type membrane coat adaptor complex
